ZNF768
Homo sapiens, Enrichr library huMAP

Set type: proteins that physically interact with the named protein or belong to its complex
Resource: http://proteincomplexes.org/

Genes (38):
STAU1, ZNF512, GNL2, RRP15, DDX27, PPAN, NOP2, MRPS26, MYBBP1A, RBM34, RPL15, DDX21, RPS13, NOP53, ZC3H8, BMS1, EBNA1BP2, RPS5, BRIX1, POP1, RBM28, SURF6, DHX30, RPL17, KRI1,
LYAR, GTPBP4, RPL26, NSA2, DHX57, DKC1, DDX54, RRP1B, ZC3HAV1, NOP16, PURA, ZNF629, FTSJ3
